meningococcal meningitis
Danio rerio, Alliance of Genome Resources disease annotations

A bacterial meningitis that has material basis in Neisseria meningitidis infection.

Identifier: DOID:0080176
Synonyms: meningococcic meningitis
Parent terms: is a Meningococcal Infections; is a bacterial meningitis
Evidence codes: IEA electronic annotation

Associated genes (7):
- marco (macrophage receptor with collagenous structure): marker via orthology, IEA based on Marco (Rno)
- tlr2 (toll-like receptor 2): implicated via orthology, IEA based on TLR2 (Hsa)
- tlr4ba (toll-like receptor 4b, duplicate a): implicated via orthology, IEA based on TLR4 (Hsa)
- nod2 (nucleotide-binding oligomerization domain containing 2): implicated via orthology, IEA based on NOD2 (Hsa)
- mmp13b (matrix metallopeptidase 13b): marker via orthology, IEA based on Mmp13 (Rno)
- mmp9 (matrix metallopeptidase 9): marker via orthology, IEA based on Mmp9 (Rno)
- im:7151449 (im:7151449): implicated via orthology, IEA based on CD46 (Hsa)
